Organism: Homo sapiens
Source: miEAA, NPInter mature

microRNAs (32):
hsa-miR-526b-3p, hsa-miR-33a-3p, hsa-miR-301b-3p, hsa-miR-23a-3p, hsa-miR-519d-3p, hsa-miR-106b-3p, hsa-miR-29a-5p, hsa-miR-93-3p, hsa-miR-323a-3p, hsa-miR-4500, hsa-miR-134-5p, hsa-miR-29b-2-5p, hsa-miR-151a-3p, hsa-miR-665, hsa-miR-130a-3p, hsa-miR-33b-3p, hsa-miR-129-5p, hsa-miR-130b-3p, hsa-miR-7153-5p, hsa-miR-23b-3p, hsa-miR-4295, hsa-miR-3167, hsa-miR-876-5p, hsa-miR-301a-3p, hsa-miR-3666,
hsa-miR-4458, hsa-miR-23c, hsa-miR-106a-3p, hsa-miR-20b-3p, hsa-miR-217-5p, hsa-miR-454-3p, hsa-miR-376c-3p

microRNA set: ALG13
